Organism: Homo sapiens
Source: miEAA, GO Annotations indirect mature

microRNAs (106):
hsa-miR-7106-3p hsa-miR-485-5p hsa-miR-122-3p hsa-miR-4284 hsa-miR-4504 hsa-miR-296-3p hsa-miR-6883-5p hsa-miR-3689e hsa-miR-5088-3p hsa-miR-125b-5p hsa-miR-23b-3p hsa-miR-34b-5p hsa-miR-34a-5p hsa-miR-3529-3p hsa-miR-6780a-3p hsa-miR-3689c hsa-miR-4469 hsa-miR-1972 hsa-miR-377-5p hsa-miR-7111-3p hsa-miR-3163 hsa-miR-449b-5p hsa-miR-6808-5p hsa-miR-6741-3p hsa-miR-7106-5p
hsa-miR-6884-5p hsa-miR-6086 hsa-miR-6745 hsa-miR-5702 hsa-miR-6769b-3p hsa-miR-549a-3p hsa-miR-124-3p hsa-miR-6823-3p hsa-miR-1910-3p hsa-miR-218-5p hsa-miR-149-3p hsa-miR-3667-3p hsa-miR-6885-3p hsa-miR-335-5p hsa-miR-1304-3p hsa-miR-6748-5p hsa-miR-204-5p hsa-miR-1976 hsa-miR-6779-5p hsa-miR-449c-5p hsa-miR-4483 hsa-miR-1247-3p hsa-miR-6871-5p hsa-miR-6127 hsa-miR-6511a-5p
hsa-miR-2682-5p hsa-miR-6868-3p hsa-miR-433-3p hsa-miR-449a hsa-miR-3689b-3p hsa-miR-6734-3p hsa-miR-642a-5p hsa-miR-623 hsa-miR-1293 hsa-miR-6881-3p hsa-miR-548au-3p hsa-miR-3692-3p hsa-miR-4286 hsa-miR-3161 hsa-miR-6799-5p hsa-miR-1307-3p hsa-miR-940 hsa-miR-6893-5p hsa-miR-4755-5p hsa-miR-3689a-5p hsa-miR-6766-5p hsa-miR-4723-3p hsa-miR-6756-5p hsa-miR-2276-3p hsa-miR-6845-3p
hsa-miR-603 hsa-let-7b-5p hsa-miR-3689f hsa-miR-3689b-5p hsa-miR-2276-5p hsa-miR-30b-3p hsa-miR-6892-3p hsa-miR-3689a-3p hsa-miR-211-5p hsa-miR-3183 hsa-miR-6785-5p hsa-miR-4481 hsa-miR-4659a-3p hsa-miR-186-3p hsa-miR-7154-5p hsa-miR-4728-5p hsa-miR-4717-5p hsa-miR-1273h-5p hsa-miR-4659b-3p hsa-miR-8070 hsa-miR-4778-3p hsa-miR-4638-5p hsa-miR-34c-5p hsa-miR-5006-3p hsa-miR-937-5p
hsa-miR-6887-3p hsa-miR-4279 hsa-miR-6890-3p hsa-miR-363-5p hsa-miR-4745-5p hsa-miR-6780a-5p

microRNA set: ligand-gated sodium channel activity (GO:0015280)
